# NCIH2286 LUNG TenPx19

Organism: Homo sapiens
Source: Enrichr library CCLE Proteomics 2020
Set type: proteins with high abundance in a cell line or tissue by mass spectrometry
Resource: https://portals.broadinstitute.org/ccle

Genes (569):
AASDHPPT, ABCA3, ABCE1, ABCF2, ABCG1, ABHD15, ACTR10, ACTR1A, ADA, ADAMTS15, ADAT1, ADGRG6, ADH5, ADIPOR2, ADISSP, ADPRH, ADSS2, AIFM2, AIRIM, AK6, ALKBH2, ALKBH3, ALS2, AMOTL2, ANAPC2,
ANGPTL4, ANKK1, ANKRD17, ANKRD2, ANKRD20A1, ANKRD39, ANKRD50, ANKRD52, AP3D1, APAF1, APBB2, APOB, APOC3, ARHGAP35, ARHGEF1, ARHGEF39, ARL2BP, ARL4A, ARL6, ARMC9, ARRDC3, ASTE1, ATG4B, ATIC, ATP7B,
AXL, B3GNT9, B4GALNT1, BBS1, BBS7, BCR, BMERB1, BNIP2, BRAT1, BRF1, BTG3, BTRC, BYSL, BZW1, BZW2, C19orf33, C1orf159, C2CD4C, CABIN1, CAD, CADM1, CAMK1D, CAMKV, CAMSAP2, CASP8,
CASP9, CBL, CBLB, CCDC102A, CCDC106, CCL20, CCNB1, CCNDBP1, CCNH, CD36, CDC20, CDC34, CDC45, CDCA4, CDK17, CDK7, CEP295, CEP89, CES3, CFAP20, CFAP410, CFAP45, CFTR, CGB2, CHD1,
CHEK1, CHKA, CHMP1B, CHN1, CHST7, CKAP5, CLDN1, CLK1, CMTR2, CNOT1, CNOT6L, COL11A1, COL3A1, COL5A2, COMMD4, COPA, CREB3L1, CRKL, CSNK2A1, CTIF, CTPS1, CTSG, CUL1, CUL2, CYTH1,
DCAF12, DCTD, DCUN1D4, DCUN1D5, DDHD1, DDIT3, DDX11, DDX19A, DDX47, DDX49, DDX60L, DENND1B, DHX15, DHX36, DHX57, DLGAP5, DNAAF5, DNAH12, DNAJB6, DNAJC2, DNER, DNMBP, DPH7, DUSP12, DVL1,
DYNC2LI1, EEF1G, EEF2, EEIG2, EFEMP1, EHBP1L1, EHD3, EIF2AK4, EIF3A, EIF3B, EIF3C, EIF3D, EIF3F, EIF3H, EIF3K, EIF3L, EIF3M, EIF4E2, EIF4G1, EIF4G2, EIF5, EIF5B, ELAC1, ELP2, EPDR1,
ERCC6L, ERCC8, ERF, ESPL1, ETF1, EVC2, FAT4, FBXL15, FBXW11, FERMT2, FGD6, FHIP1B, FHOD1, FKBP1B, FLT4, FMO4, FNTA, FPGT, FRA10AC1, FRG1, FRY, FRYL, FSD1, GABARAPL1, GALNT16,
GARRE1, GDPGP1, GEMIN5, GET4, GINS1, GJA1, GJC1, GLMN, GNB1L, GNL3L, GNPNAT1, GPN3, GPSM2, GRAMD1C, GRIA1, GSK3A, GTPBP8, GUCY1A1, H2AC4, HABP4, HEATR1, HEATR3, HELLS, HGF, HOOK3,
HSPA14, HSPA4L, HSPBP1, HYPK, IER5, IFFO2, IFT25, IFT81, IGF1R, IL18, IL32, IPO11, IPO4, IPO7, IQGAP1, IRGQ, ISG20, ISYNA1, JADE2, JAK1, JAK3, KAT2A, KCTD10, KIF18A, KIF1A,
KIF21A, KIF24, KIF2A, KIF7, KISS1, KLHDC4, KLHL11, KLHL26, KMT5C, KPNA2, KPNB1, KRR1, L3MBTL2, LATS2, LCMT2, LDHA, LDHB, LDOC1, LIMCH1, LIMS2, LIX1L, LRRC42, LTA4H, LTV1, LVRN,
LZTR1, MACROH2A2, MAGEA10, MAGEA8, MAMDC2, MAP2K3, MAP4K2, MAP4K3, MAP4K5, MAP6, MAPK1, MAPK3, MEIOC, MEMO1, METAP2, METTL16, MFGE8, MGARP, MID1, MID2, MIF, MITD1, MKNK2, MLKL, MLXIP,
MON2, MRTO4, MT1E, MT1G, MT1X, MT2A, MTMR4, MTRR, MYLK3, MYPN, NAA15, NAA25, NAA35, NAA50, NAP1L1, NAPEPLD, NCAPD2, NCAPG, NCEH1, NCR3LG1, NEDD4, NELL1, NFX1, NLRP2, NOM1,
NRDC, NRSN2, NT5C2, NUP93, OBSCN, OIP5, ORC6, OSBPL9, PACS1, PAG1, PAH, PAK4, PAPOLG, PAPSS2, PCDH20, PCMTD2, PCTP, PDCD2L, PDE4D, PDE8A, PDLIM2, PFKM, PGGT1B, PHF13, PHKA1,
PHKB, PIAS4, PITPNC1, PKN2, PKN3, PLCXD1, PLEKHG2, PNMA1, PNMA8A, POC1B, POGLUT1, POLE4, PPIL2, PPM1F, PPME1, PPP2R5E, PPP3R1, PPP5C, PRAME, PRDM15, PRKAG2, PRKCZ, PRMT3, PRMT7, PRSS1,
PSMA2, PSMC1, PSMC2, PSMD12, PSMD13, PSMD2, PSMG1, PSMG2, PTAR1, PTPN14, PTPN2, PUM3, PUS7, QNG1, R3HCC1, RAB3GAP2, RAD1, RANBP1, RAP1GAP2, RAP1GDS1, RASAL2, RBP7, RDH10, RECK, REXO2,
RHOF, RIC8A, RIC8B, RIN2, RINT1, RIOK2, RNF187, RNFT2, ROCK1, RPAP2, RPL10A, RPL13A, RPL17, RPL18, RPL19, RPL21, RPL22, RPL23A, RPL26, RPL26L1, RPL27A, RPL28, RPL32, RPL34, RPL35A,
RPL36A, RPL37A, RPL38, RPL4, RPL5, RPL7, RPL7A, RPL9, RPS11, RPS14, RPS16, RPS2, RPS23, RPS27L, RPS29, RPS3, RPS3A, RPS9, RRM1, RRN3, RSL1D1, RTN4R, RTTN, RXYLT1, SAAL1,
SAE1, SAMD4B, SAR1A, SAR1B, SBNO1, SCNN1B, SCYL1, SH3RF2, SH3RF3, SHQ1, SLC26A11, SLC71A1, SLF1, SLFN11, SMAD2, SMC2, SMC4, SMG5, SMG8, SMG9, SMIM1, SMTNL1, SMU1, SMYD5, SNAP29,
SNX17, SNX25, SOCS2, SOS1, SOWAHD, SPANXA1, SPATS2, SPIRE2, SST, STAG3, STK32C, STK33, STX18, STXBP6, SWAP70, SYNGAP1, SYNPO2, TAF1D, TARS3, TBC1D17, TBCB, TBCK, TBX18, TCF25, TCP11L1,
TEC, TFIP11, TFPI2, TGM2, THG1L, THUMPD2, TMA16, TMEM106A, TMEM131L, TMEM245, TMEM263, TMEM41B, TNFRSF12A, TNPO1, TOP3B, TOR4A, TPST2, TRAPPC5, TRIM5, TRIM6-TRIM34, TRIP12, TSPAN10, TTC27, TUT4, TWSG1,
TXNL4B, TYW5, UBA6, UBALD1, UBE2L3, UBE2Q1, UBE2S, UBE4B, UBIAD1, UBR4, UCK2, UGT2B11, USP24, USP47, UTP15, UTP20, UXT, VAT1L, VOPP1, VPS33B, WDR3, WDR62, WDR75, WRAP73, WWC2,
XIRP2, YTHDC2, ZBED8, ZBTB25, ZC3HAV1L, ZC4H2, ZCCHC2, ZCCHC3, ZCCHC7, ZDHHC24, ZFYVE28, ZNF16, ZNF274, ZNF277, ZNF302, ZNF587, ZNRD2, ZSCAN9, ZW10
